Organism: Homo sapiens
Source: Rat Genome Database disease ontology annotations
Evidence codes: IAGP association of genotype and phenotype

Genes annotated directly (1):
- CCN2 (cellular communication network factor 2): IAGP from OMIM

Disease: kyphomelic dysplasia
A bone remodeling disease characterized by bowing of the limbs, primarily affecting the femurs that has material basis in homozygous mutation in the CCN2 gene on chromosome 6q23.
Identifier: DOID:0061155
Synonyms: congenital bowing with short bones; KMD; pseudocampomelia
Parent terms: is a autosomal recessive disease; is a bone remodeling disease; is a bone development disease; is a Multiple Abnormalities
